RASAL2
Homo sapiens, miEAA, miRTarBase mature

microRNAs (18):
hsa-miR-125b-5p, hsa-miR-129-5p, hsa-miR-136-5p, hsa-miR-15a-3p, hsa-miR-203a-3p, hsa-miR-26b-5p, hsa-miR-30b-5p, hsa-miR-30c-5p, hsa-miR-3606-3p, hsa-miR-4639-5p, hsa-miR-511-3p, hsa-miR-513a-3p, hsa-miR-513c-3p, hsa-miR-5583-3p, hsa-miR-6867-5p, hsa-miR-92a-3p, hsa-miR-98-5p, hsa-miR-99a-5p
